Organism: Homo sapiens
Source: ChEA3, Enrichr query co-occurrence library
Content: the 300 genes that most often appear with the factor in gene lists submitted for enrichment analysis

Co-occurring genes (299):
BHLHE40, NCOA3, HOOK2, JUNB, EGR1, GDF15, MIDN, MYC, POLR1B, GADD45B, FASN, JUND, ZBTB7A, HMGA1, HHAT, PIM3, PXDN, ABCB1, MRPS12, TCF7L1, DNPEP, IER2, MKNK2, ETF1, RNF126,
TRAF3, NR4A1, JUN, MNT, DDIT4, PTBP1, PKN1, FOSL2, ITM2C, POLR1G, LRIG1, PPRC1, SRMS, SLC7A5, CELSR1, DDR2, FOS, CDKN1A, H2AX, AURKB, SLC1A5, DUSP5, CDT1, KLF6, KLF13,
MBD3, DUSP12, NFIC, FEM1C, PLEC, SRCAP, LMNA, FSCN1, ZBTB7B, KLF10, MAZ, TFAP4, MEF2D, ZFP36L2, NCOR2, SBNO2, DOT1L, PDPK1, RARA, CEBPB, KDM6B, PGAP3, LONP1, MLF2, ATP5F1D,
CTDSP2, SOCS3, EPHA2, MAFF, GATD3, REXO1, IER5, WDR18, TRMT61A, SSBP4, FOSL1, EHD1, NAB2, TRIB1, UBALD1, DDX21, CCND1, EEF2, DUSP6, ZFPM1, ZFP36L1, GTPBP4, MRPL41, EGR3, MAP2K3,
NACC1, RCC2, BBC3, BTG2, ID3, DAZAP1, RRP12, PLK3, SMIM29, CCDC86, E2F1, SPRY2, IRS2, MTHFD2, IRF2BP2, TRAF4, NR2F6, SREBF1, TUBA4A, NR5A1, CSRNP1, MELTF, KLF4, CIC, DOHH,
INF2, ZYX, DUSP7, RRS1, SF3A2, TMEM201, MAT2A, PKM, KCNH4, RAVER1, CCDC85B, MRTFA, SOX12, ACTG1, ARHGDIA, AHNAK, CCN1, KLHL21, CBX4, ATF3, LDLR, ACTB, SERTAD1, MYBBP1A, TNFRSF12A,
BCL3, GPX4, SRF, TIMM13, HOOK1, MAFK, EGR2, EFNA2, IRF2BPL, ATAD3A, MARCKSL1, LRFN4, PTMA, MRPS7, IER3, PUS1, ARID3A, RPL36, PITRM1, EIF5A, TUBA1B, SLC25A21, PCBP1, NAPSA, EIF1,
MEX3D, MYBL2, SIK1, GSE1, GIT1, RRM2, EFHD2, UBE2S, TGIF1, TUBB4B, UBTF, LGALS1, ETS2, SMAD7, CBARP, SLC2A1, HSPB1, ZFP36, ATF4, IER5L, EIF4EBP1, DUSP4, NDUFS7, PIEZO1, ETV5,
CACNA1A, NPPC, FANCA, DGKZ, MCM7, PIP5K1C, RHOB, KHSRP, FOSB, HSP90AA1, TUBA1C, PLPPR3, RBM38, APRT, RRP9, ENO1, AGRN, FOXK1, HSPA8, TPM1, CSNK1G2, NR4A2, NR1D1, MAFG, BAIAP2,
CIRBP, GC, SLC19A1, PHLDA1, CDC6, TOMM40, FBXL19, RUNX1, NFKB2, FOXO3, RPS15, THOP1, ACTN1, SLC29A1, POLRMT, CDC42EP1, B3GNT2, PDLIM7, PRNP, NFIX, STK11, RNASE12, KLF5, RCC1, CITED2,
SH3GL1, ERRFI1, CTXN1, RREB1, BCL6, NHP2, NCLN, E2F2, TTYH3, SET, SMAD3, SGK1, CSTB, CDC34, MED16, CNN2, FOXP1, HNRNPAB, FKBP5, NOLC1, EPRS1, PKMYT1, VARS1, S100A9, CRIP2,
ACOT7, ARHGEF2, PRMT1, ALDOA, MRPL12, PRR7, ESRRA, NIBAN2, IRF2BP1, PALM, BRD2, VEGFA, MCM5, UHRF1, SLC20A1, GAPDH, DCTPP1, WDR74, HS6ST1, NUCLEOLIN, TRIM28, TLNRD1, HMOX1, MT2A

Transcription factor: KLF16 (KLF transcription factor 16)
